ZNF830 (zinc finger protein 830)
Homo sapiens, GTRD 20.06

Method: at least one ChIP-seq meta-cluster of the factor in the promoter, -1000 to +100 bp from the transcription start site

Bound genes (312):
AAR2 ABCD4 ABTB2 AC009163.7 AC009570.1 AC010319.3 AC011815.1 AC016773.1 AC069213.1 AC099524.1 AC133550.3 AC139530.1 ACVR1C AHDC1 AK9 AL109976.1 AP3B2 ARHGEF1 ARHGEF19 ARK2N ARL14EP ASPSCR1 ATG101 ATG3 ATP6V1D
BANF1 BAX BAZ1B BBIP1 BCL2L11 BCS1L BIK BRIX1 C11orf71 C17orf58 C6orf120 C8orf88 CACYBP CASKIN2 CCDC63 CCNF CCT7 CD2BP2 CDIPT CDIPTOSP CFDP1 CIPC CKAP2 CKAP2-DT CNOT8
CNST CNTROB COG1 COG8 COL9A2 COPS4 COPS9 COX17 COX6B2 COX7A2 CYLD DBIL5P DECR2 DET1 DHX8 DNAAF3 DNAJB11 DNAJC7 DRC2 E2F6 EEF1AKMT2 EEF1DP6 EIF1AD EIF2S1 EIF3A
EIF5 EIF6 ENSG00000151327 ENSG00000186448 ENSG00000197943 ENSG00000233108 ENSG00000233509 ENSG00000235214 ENSG00000237276 ENSG00000238045 ENSG00000253603 ENSG00000255663 ENSG00000255966 ENSG00000258376 ENSG00000258539 ENSG00000259164 ENSG00000259775 ENSG00000262660 ENSG00000262879 ENSG00000263884 ENSG00000267110 ENSG00000272523 ENSG00000272617 ENSG00000276302 ENSG00000278922
ENSG00000279161 ENSG00000280893 ENSG00000281311 ENSG00000282682 EPCIP-AS1 ERCC1 ESR2 FIG4 FIRRM FIS1 FOXA3 FUNDC2 G2E3 GAPDH GGA1 GLCCI1 GPR160 HDAC8 HES6 HEYL HIBCH HUS1 IFT81 ILK JAG1
JRK KANK3 KDM1A LBHD1 LDHA LINC03021 LOC124903667 LRRC47 LRRC59 LTBP4 LZTS3 MAFG MBTPS2 MDC1 MDM4 METTL18 MFSD12 MILIP MIR378D2HG MIR4638 MRPL12 MRPL13 MRPS10 MRPS33 MTBP
MUTYH MVB12A NCBP3 NDN NDUFB2 NDUFB2-AS1 NDUFB7 NEK4 NELFE NIP7 NPW NR1H2 PAIP2B PAXBP1 PCBP2 PCED1A PDE8A PDP1 PFDN5 PGF PGRMC2 PHPT1 PI4KA PLEKHG4 POLQ
POLR1G POLR1H POLR1HASP POLR2C POLR3C PPM1D PPP1R13L PPP1R2 PPP4R4 PRADC1 PRPF18 PRPSAP1 PRRT2 PSCA PSMB7 PSMD14 PSMD14-DT PTGR3 RAB2B RAB33B RABGAP1 RAD1 RARA RAVER1 RBM25
RBM7 RFC3 RGS12 RNF115 RNF121 RNF216 RNF32 RPL10 RPL18 RPL32P27 RPL7L1 RPS14 RPS20 RPS7 RREB1 RRP8 RTBDN RTBDN-AS1 RTN4RL2 RUFY3 SCYL3 SDR42E1 SEPTIN7 SH2B1 SH3BGRL2
SH3GL1 SHKBP1 SHOC2 SIGIRR SKIC2 SLBP SLC2A4 SLC35A1 SLC35A5 SLC44A1 SLC4A11 SMARCD1 SNAP29 SNHG17 SNHG25 SNORA50C SNORD104 SNORD54 SNRPE SPCS2 SPHK2 SRSF8 SSRP1 STUB1 STUB1-DT
STXBP3 SYMPK TACC1 TBC1D12 TBC1D8B TBCCD1 TBPL1 TENT5B TFB2M TFEB THOC1 TIMM10 TM9SF1 TOE1 TOX4 TPM4 TRIM41 TRIM7 TSEN54 TTC5 UBE2I UBE2Z UBR7 UBXN6 UQCC3
UQCRC2 USP3 VIM VPS16 VRK3 VRTN WDR27 WDR75 WIZ WNT1 XNDC1N XRRA1 YLPM1 ZBED8L ZCCHC4 ZKSCAN1 ZKSCAN4 ZKSCAN5 ZKSCAN8 ZNF142 ZNF16 ZNF264 ZNF271P ZNF280C ZNF3
ZNF35 ZNF396 ZNF473 ZNF572 ZNF598 ZNF629 ZNF768 ZSCAN12 ZSCAN25 ZSCAN26 ZSCAN30 ZSCAN9
